# Multipotent progenitor cell, Adipose tissue

Organism: Mus musculus
Source: CellMarker 2.0
Tissue: Adipose tissue
Condition: normal

Marker genes (4):
- Thy1 (thymus cell antigen 1, theta): experiment (PMID 33849777)
- Cd34 (CD34 antigen): experiment (PMID 33849777)
- Pdgfra (platelet derived growth factor receptor, alpha polypeptide): experiment (PMID 33849777)
- Atxn1 (ataxin 1): reported as Sca1; experiment (PMID 33849777)

Cell Ontology: CL:0000837
Papers: A new perspective on mesenchymal-immune interactions in adipose tissue. Trends in immunology 2021 (PMID 33849777)
